ZNF182 (zinc finger protein 182)
Homo sapiens, ChEA3 tissue library, hematopoietic

Content: genes co-expressed with the factor in samples of this tissue

Co-expressed genes (300):
GS1-594A7.5, AC010184.1, RP3-405J10.2, DSPP, RP11-156J23.1, RP11-356M17.1, AC002542.2, AC068538.2, POLR3GP1, RP11-552E4.3, RP11-451F14.1, HMG20A, PRDX2P4, GAPDHP19, GNL2P1, LRCOL1, SRA1, RP3-426I6.2, KRT18P57, RGS9BP, TFCP2, BAIAP2L2, RP13-347D8.1, TNNI3K, ARID3B,
MROH6, ZNF160, CUEDC1, TMPRSS11D, WNT11, PHACTR2P1, HTATIP2, HSPE1P7, TRIM68, RP11-725G5.3, RP11-471J7.1, BMS1P9, IGKJ3, RP11-757G14.3, OSGEPL1, RP11-177N22.2, SPINK4, U40455.1, HIGD1AP15, SNX4, CACYBPP3, YPEL1, RPS29P12, AQP11, ACTG1P18,
RP11-447H19.1, PUSL1, RP11-851M3.1, GPM6BP3, KRT18P6, NPAS1, RP11-368P15.1, TMEM214, CTB-152G17.4, AC079776.6, GS1-410F4.5, OR52B6, AC010525.5, RP13-228J13.10, RP11-548K12.8, CT476828.11, CT476828.22, CRYGGP, RP11-34H11.3, AL357140.1, ZNF700, RP11-1212A22.8, FAM27E2, TK2, LAMTOR5P1,
AC008850.3, IL16, AC006116.14, NOL3, EIF4BP9, WASHC2FP, AGGF1, GNE, MGME1, CTC-398G3.1, ARL6IP1, SNX18P8, RP11-307I2.1, GS1-257G1.1, HSPA8P1, TATDN2P2, AC009022.1, CD300LB, CSPG5, GNA13, RP11-160N1.8, BIK, BRMS1, KLRA1P, RP11-566F5.1,
RP11-72I8.2, RP5-862P8.3, RP11-514O12.4, CTD-2272G21.2, RP11-744D14.1, PABPC1P10, RP11-81A1.3, CYCSP29, CTC-326K19.6, MRPS21P8, KRT28, BDNF, CHMP3, ENC1, RP11-603J24.7, AC112497.1, RP11-69M1.4, TMCO4, BMS1P11, PLCB4, KIF20A, NIPAL4, AC018865.11, RP5-1021I20.4, RP11-419C5.3,
RPS15AP24, METTL8, RP4-583P15.14, RP11-70F11.2, MRPS18BP2, UBE2F-SCLY, AC026348.1, ACTL7A, NCOA2, RP11-101P17.14, MAGEE1, IGHV1OR15-1, RP11-294C11.4, KCND3, SSX4, SSX4B, IGHV1OR15-4, RP11-361C13.1, SEC24B, RP11-134F2.8, GSTM3, KLHL29, OR4S1, HNRNPDLP2, RP3-391O22.3,
AC092651.1, AC090505.5, MINDY1, CCHCR1, OR2T32P, RPL32P28, EMC2, TDRD6, AC006461.2, OR7E109P, DPPA2P1, AC005480.1, RP1-283E3.4, ABCA11P, ADRA2A, HNRNPA1P58, GBA1LP, AC098831.4, ZBTB14, BMS1P10, MRPS21P7, PEBP1P2, TMX2-CTNND1, HMGN2P28, TCEAL9,
RP11-927P21.9, RHOF, GOSR2, STK33P1, AC079807.3, SLC16A14, AC145212.2, TXNRD3, ZNF136, HMGB1P23, KRT18P47, NUP85, TNNC1, CCT4P2, FBXW4, WDR86, ME3, TEX38, TIMM9P1, SRXN1, TRPC3, PCMT1, RPS3AP1, B3GLCT, RP11-468E2.1,
SLC25A39P1, HMGN1P26, THAP12, ODAD4, ANKRD13C, HMGB3P30, RP1-281H8.3, SNRPCP3, SLC38A2, JAK3, OR52H1, SNX18P12, MTMR9, SNRPCP11, RP1-172N19.4, FANCD2P2, ANGPTL5, SEPHS2, PRSS37, CDCP1, SCAF11, RPL4P1, PTP4A2P1, SNX18P2, PARVB,
AC007327.6, DNAJC25-GNG10, HLA-DRB5, RPL17P49, RNF114, MPHOSPH6, RP11-471G13.2, DUSP11, PACSIN1, NPAP1P4, RPL31P3, RP11-468E2.4, RNF152, RAF1P1, SACK1B, LRRTM2, MT1XP1, ISCA1P2, RIN2, CTD-2290C23.1, CEACAM5, POLRMTP1, EXOC3, SNUPN, RP11-546B8.1,
RP11-385D13.1, TPM3P6, RP3-348I23.3, ZNF491, MTFR2, RP11-159K7.1, PPIAP29, RP1-172B20.6, IGSF11, NHP2P1, AC145212.1, BEST4, AC006509.4, AURKAP1, WASF1P1, SMIM20, PCSK1N, RP11-227H15.7, FNDC11, DUSP22, LRRC37B, POLR3B, CIB2, AC068279.3, IL17C,
ACSL3, YWHAEP4, RAB6B, POLR2G, IGKJ5, CYCSP49, KB-1396H2.2, CCDC197, NUDT16L2P, SLC25A43, MGAT2P1, TIGD5, AHCYP4, SLC12A3, RP11-643G16.3, BRDTP1, TOPORS, COMMD7, MTCO3P9, RBBP8, RP11-941H19.2, SMPD2, BRPF3, TPI1P1, RP11-489M13.1
